Organism: Homo sapiens
Source: Harmonizome dataset DISEASES Text-mining Gene-Disease Association Evidence Scores 2025
Set type: disease
Association: gene-disease associations from automated text-mining of biomedical literature
Measurement: association by text-mining

Genes (15):
WDR7, ASB18, FGD1, NEIL3, ILRUN, RPUSD2, QRSL1, CD4, ZC3HC1, UTP4, TMTC2, PUS3, PGAP1, USP42, HSPD1

Set: Noma
